proteinuria
Homo sapiens, Rat Genome Database disease ontology annotations

A kidney disease that is characterized by the presence of excess proteins in the urine.

Identifier: DOID:576
Synonyms: proteinurias
Parent terms: is a kidney disease; is a Urination Disorders; is a Urological Manifestations
Child terms with annotated genes: Donnai-Barrow syndrome (1); nephrosis (202); hemoglobinuria (8); Albuminuria (76); Chronic Benign Proteinuria (1); Imerslund-Grasbeck Syndrome (4)
Evidence codes: EXP inferred from experiment; IAGP association of genotype and phenotype; IDA direct assay; IEP expression pattern; ISO sequence orthology

Genes annotated directly (131):
- HIF1A (hypoxia inducible factor 1 subunit alpha): ISO PMID:31784544
- HLA-DQA1 (major histocompatibility complex, class II, DQ alpha 1): EXP from CTD PMID:11436868
- ITGB4 (integrin subunit beta 4): IAGP from ClinVar PMID:25741868
- MYH9 (myosin heavy chain 9): IAGP PMID:21910715; IAGP from ClinVar PMID:25741868 | disease progression, IAGP PMID:20200500
- TSC1 (TSC complex subunit 1): IAGP from ClinVar PMID:25741868
- PAK1 (p21 (RAC1) activated kinase 1): EXP from CTD PMID:20071462
- REN (renin): EXP from CTD PMID:2046802
- WDR19 (WD repeat domain 19): IAGP from ClinVar PMID:23683095
- OFD1 (OFD1 centriole and centriolar satellite protein): IAGP from ClinVar PMID:16783569
- BICC1 (BicC family RNA binding protein 1): IAGP from ClinVar PMID:25741868
- CD55 (CD55 molecule (Cromer blood group)): ISO PMID:12427125
- CLCN5 (Cl-/H+ antiporter 5): EXP from CTD PMID:15719255; IAGP from ClinVar; IAGP from ClinVar PMID:15895257; 4 more
- CTSB (cathepsin B): EXP from CTD PMID:3669494
- TCTN2 (tectonic family member 2): IAGP from ClinVar PMID:17576681; IAGP from ClinVar PMID:25741868
- PAK2 (p21 (RAC1) activated kinase 2): EXP from CTD PMID:20071462
- TRPC6 (transient receptor potential cation channel subfamily C member 6): ISO PMID:23385000; ISO PMID:31784544
- PON1 (paraoxonase 1): IEP PMID:9591753
- NPHS1 (NPHS1 adhesion molecule, nephrin): EXP from CTD PMID:12012391; IAGP from ClinVar PMID:10577936; IAGP from ClinVar PMID:25741868; 1 more
- SAMD9 (sterile alpha motif domain containing 9): IAGP from ClinVar PMID:25741868
- VEGFA (vascular endothelial growth factor A): EXP from CTD PMID:22808199
- APOL1 (apolipoprotein L1): IAGP from ClinVar PMID:20635188
- MME (membrane metalloendopeptidase): IAGP from ClinVar PMID:25741868
- SCARB2 (scavenger receptor class B member 2): IAGP from ClinVar PMID:25741868
- FRAS1 (Fraser extracellular matrix complex subunit 1): IAGP from ClinVar PMID:25741868
- LAMB2 (laminin subunit beta 2): ISO PMID:21511833
- CUBN (cubilin): IAGP from ClinVar; IAGP from ClinVar PMID:15024727; IAGP from ClinVar PMID:25741868
- CLU (clusterin): treatment, ISO PMID:18274700
- IFNB1 (interferon beta 1): ameliorates, ISO PMID:17942968
- MUC16 (mucin 16, cell surface associated): EXP from CTD PMID:12169874
- NOTCH3 (notch receptor 3): IAGP from ClinVar PMID:25741868
- CACNA1H (calcium voltage-gated channel subunit alpha1 H): IAGP from ClinVar PMID:25741868
- HLA-DRB1 (major histocompatibility complex, class II, DR beta 1): EXP from CTD PMID:11436868
- AGER (advanced glycosylation end-product specific receptor): susceptibility, IAGP PMID:12606536
- HR (HR lysine demethylase and nuclear receptor corepressor): ISO PMID:21325752
- MT-ATP6 (mitochondrially encoded ATP synthase 6): IAGP from ClinVar PMID:25741868
- PKD1 (polycystin 1, transient receptor potential channel interacting): IAGP from ClinVar PMID:17582161; IAGP from ClinVar PMID:23431072; IAGP from ClinVar PMID:25741868
- CDC73 (cell division cycle 73): IAGP from ClinVar PMID:25741868
- ALB (albumin): EXP from CTD PMID:1011057; IEP PMID:8677191
- FAS (Fas cell surface death receptor): EXP from CTD PMID:26590112
- KCNJ10 (potassium inwardly rectifying channel subfamily J member 10): IAGP from ClinVar PMID:19426954
- NCF2 (neutrophil cytosolic factor 2): ISO PMID:22326221 | ameliorates, ISO PMID:22326221
- TMEM67 (transmembrane protein 67): ISO PMID:11095650
- FGA (fibrinogen alpha chain): IAGP from ClinVar PMID:25741868
- INF2 (inverted formin 2): IAGP from ClinVar PMID:20023659
- SORCS1 (sortilin related VPS10 domain containing receptor 1): ISO PMID:23780848
- CLCNKB (chloride voltage-gated channel Kb): IAGP from ClinVar PMID:20810575; IAGP from ClinVar PMID:25741868
- PLA2G7 (phospholipase A2 group VII): IAGP PMID:10430976
- SLC38A8 (solute carrier family 38 member 8): IAGP from ClinVar PMID:25741868
- IL1RN (interleukin 1 receptor antagonist): EXP from CTD PMID:9370186; IAGP PMID:12138282
- CREBBP (CREB binding lysine acetyltransferase): IAGP from ClinVar PMID:25741868
- SLC9A1 (solute carrier family 9 member A1): ISO PMID:31250553
- COL4A4 (collagen type IV alpha 4 chain): IAGP from ClinVar; IAGP from ClinVar PMID:11375996; IAGP from ClinVar PMID:12028435; 3 more
- POMC (proopiomelanocortin): EXP from CTD PMID:4368615
- NCK2 (NCK adaptor protein 2): EXP from CTD PMID:19443634
- CYP11B2 (cytochrome P450 family 11 subfamily B member 2): IAGP from ClinVar PMID:25741868
- VIPAS39 (VPS33B interacting protein, apical-basolateral polarity regulator, spe-39 homolog): IAGP from ClinVar PMID:20190753
- F7 (coagulation factor VII): IEP PMID:509177
- SOD1 (superoxide dismutase 1): EXP from CTD PMID:2273594
- NPHP4 (nephrocystin 4): IAGP from ClinVar PMID:25741868
- DNASE1 (deoxyribonuclease 1): EXP from CTD PMID:22479529
- UMOD (uromodulin): IAGP from ClinVar; IAGP from ClinVar PMID:12414825; IAGP from ClinVar PMID:21868615; 1 more
- HNF1B (HNF1 homeobox B): IAGP from ClinVar PMID:19639018
- IFNG (interferon gamma): EXP from CTD PMID:3091246
- NPPB (natriuretic peptide B): ISO PMID:26063669
- ZEB2 (zinc finger E-box binding homeobox 2): ISO PMID:31784544
- CFH (complement factor H): ISO PMID:22815489
- AGT (angiotensinogen): EXP from CTD PMID:12937228
- AGTR1 (angiotensin II receptor type 1): EXP from CTD PMID:17021606; ISO PMID:20042458
- RAB38 (RAB38, member RAS oncogene family): ISO PMID:15758045
- VWF (von Willebrand factor): IAGP from ClinVar PMID:16985174; IAGP from ClinVar PMID:25741868
- APOE (apolipoprotein E): EXP from CTD PMID:20842518; IAGP from ClinVar PMID:10432380
- MGAT5 (alpha-1,6-mannosylglycoprotein 6-beta-N-acetylglucosaminyltransferase): ISO PMID:21257920
- SNRPD1 (small nuclear ribonucleoprotein D1 polypeptide): IDA PMID:16418806
- NHERF1 (NHERF family PDZ scaffold protein 1): IAGP from ClinVar PMID:25741868
- SERPINA1 (serpin family A member 1): ISO PMID:11239198
- B2M (beta-2-microglobulin): EXP from CTD PMID:33857584; IEP PMID:17634209
- VTN (vitronectin): ISO PMID:9621282
- HLA-B (major histocompatibility complex, class I, B): EXP from CTD PMID:3459889
- NPHS2 (NPHS2 stomatin family member, podocin): IAGP from ClinVar PMID:11805166; IAGP from ClinVar PMID:14675423
- NUP107 (nucleoporin 107): IAGP from ClinVar PMID:25558065
- DHCR7 (7-dehydrocholesterol reductase): IAGP from ClinVar PMID:25741868
- RHOA (ras homolog family member A): EXP from CTD PMID:19955829
- KLF11 (KLF transcription factor 11): IAGP from ClinVar PMID:25741868
- WT1 (WT1 transcription factor): IAGP from ClinVar PMID:15665984; IAGP from ClinVar PMID:25741868
- COL4A5 (collagen type IV alpha 5 chain): IAGP from ClinVar PMID:10561141; IAGP from ClinVar PMID:10862091; IAGP from ClinVar PMID:11223851; 5 more | onset, ISO PMID:34675305
- ALOX5AP (arachidonate 5-lipoxygenase activating protein): EXP from CTD PMID:12649539
- GATM (glycine amidinotransferase): IAGP from ClinVar PMID:25741868
- ICAM1 (intercellular adhesion molecule 1): ISO PMID:22681549
- MT-TL1 (mitochondrially encoded tRNA leucine 1 (UUA/G)): IAGP from ClinVar PMID:10799437
- ANKS6 (ankyrin repeat and sterile alpha motif domain containing 6): ISO PMID:7933831
- CYBB (cytochrome b-245 beta chain): EXP from CTD PMID:20116427
- GUSB (glucuronidase beta): EXP from CTD PMID:2880436
- LMX1B (LIM homeobox transcription factor 1 beta): EXP from CTD PMID:19147669
- CD8A (CD8 subunit alpha): ISO PMID:9713350
- SCNN1A (sodium channel epithelial 1 subunit alpha): EXP from CTD PMID:11752024
- TMEM163 (transmembrane protein 163): ISO PMID:21257920
- SLC26A3 (solute carrier family 26 member 3): IAGP from ClinVar PMID:18847625
- COL4A3 (collagen type IV alpha 3 chain): IAGP from ClinVar PMID:25741868
- MMP2 (matrix metallopeptidase 2): ameliorates, ISO PMID:37643020
- SDC1 (syndecan 1): ISO PMID:16622173
- CTSL (cathepsin L): EXP from CTD PMID:3669494
- DGKE (diacylglycerol kinase epsilon): IAGP from ClinVar PMID:23274426
- RRM2B (ribonucleotide reductase regulatory TP53 inducible subunit M2B): IAGP from ClinVar PMID:21951382
- LRP2 (LDL receptor related protein 2): IAGP from ClinVar PMID:25741868
- ACE (angiotensin I converting enzyme): severity, IAGP PMID:10193250 | treatment, ISO PMID:10844603
- C6 (complement C6): ISO PMID:2672823
- PPARA (peroxisome proliferator activated receptor alpha): EXP from CTD PMID:16054168
- DPP4 (dipeptidyl peptidase 4): EXP from CTD PMID:2880436
- PAX2 (paired box 2): IAGP from ClinVar PMID:20221250
- ADD3 (adducin 3): ISO PMID:32029431
- CD40LG (CD40 ligand): IAGP from ClinVar PMID:25741868
- TLR9 (toll like receptor 9): IAGP PMID:22787315; ISO PMID:23467932
- LEPR (leptin receptor): EXP from CTD PMID:36066211; ISO PMID:20159938; ISO PMID:27465994
- IL6 (interleukin 6): IEP PMID:19377212
- NR4A1 (nuclear receptor subfamily 4 group A member 1): EXP from CTD PMID:24722447
- TGFB1 (transforming growth factor beta 1): EXP from CTD PMID:12937228 | ameliorates, ISO PMID:23249995
- ADD2 (adducin 2): ISO PMID:19838659
- MAFB (MAF bZIP transcription factor B): IAGP from ClinVar PMID:25741868
- OPTN (optineurin): ISO PMID:25096716
- MPV17 (mitochondrial inner membrane protein MPV17): EXP from CTD PMID:18818194
- LEP (leptin): EXP from CTD PMID:25205467
- SPP1 (secreted phosphoprotein 1): EXP from CTD PMID:11972865
- MYO1E (myosin IE): IAGP from ClinVar PMID:28492532
- NCKAP5 (NCK associated protein 5): ISO PMID:21257920
- NCK1 (NCK adaptor protein 1): EXP from CTD PMID:19443634
- HAVCR1 (hepatitis A virus cellular receptor 1): EXP from CTD PMID:19225054; ISO PMID:16467126
- CXCL10 (C-X-C motif chemokine ligand 10): ISO PMID:16382022
- PBX1 (PBX homeobox 1): IAGP from ClinVar PMID:25741868
- MED12 (mediator complex subunit 12): IAGP from ClinVar PMID:25741868
- PTGS2 (prostaglandin-endoperoxide synthase 2): EXP from CTD PMID:19643929
- NOTCH2 (notch receptor 2): IAGP from ClinVar; IAGP from ClinVar PMID:16773578

Genes annotated directly: IAGP from ClinVar (7):
CD46, SIN3A, COL7A1, FOXD2, PRMT7, PROS1, EP300

Further genes annotated to more specific terms (204):
A2M, ACAT1, ACMSD, ACTR2, ADM, AGXT, AKR1B1, ALG1, ALMS1, ALOX12, ALOX5, AMN, ANGPT1, ANGPT2, ANLN, ANXA5, APOA1, APOB, APOC2, APOC3, ARHGAP24, ARHGDIA, AVIL, BAIAP2, BGLAP,
BMP7, C3, C5, CASP1, CASR, CAT, CBLIF, CCL1, CCL11, CCL4, CCL7, CD2, CD36, CD38, CD59, CDKN1A, CFI, CFL1, CIITA, CNKSR2, COL1A1, COL4A1, COL4A2, COQ2, COQ8B,
CP, CPB2, CRB2, CRP, CSF1, CST3, CTNS, CTTN, CX3CL1, CX3CR1, CXCR4, CYP11A1, CYP11B1, CYP27B1, CYP3A43, CYP3A5, DAAM2, DDC, DDIT3, DES, DGAT1, DHTKD1, DICER1, DKC1, DRD1,
ECE1, EDN1, EDNRA, EDNRB, EMP2, ENG, EPO, F2, F3, FAT1, FBN1, FGF2, GATA3, GGT1, GNAQ, GON7, GP1BA, GPAM, GPC5, GPX1, GPX3, GPX4, GUCA2B, HADHB, HLA-DQB1,
HPSE, HSD11B2, IGF1, IGFALS, IL13, IL17A, IL1B, IL2, IL4, IL5, INS, ITGA3, ITGB2, ITSN1, ITSN2, JAK2, KANK2, KANK4, KCNJ1, KIRREL1, LAGE3, LAMA5, LGALS1, LIPC, LOC126860871,
MAGI2, MIR130A, MIR145, MIR155, MIR424, MMP1, MMP9, MTHFR, MXRA5, NEK8, NES, NFKBIA, NOS1, NOS1AP, NPPA, NR3C1, NUP133, NUP160, NUP205, NUP85, NUP93, OSGEP, PDPN, PDSS2, PIGA,
PIGT, PLCE1, PODXL, PPARGC1A, PPP2R5D, PTH, PTPRO, PTPRU, PYCARD, RAG1, RETN, RUNX2, SCNN1B, SCNN1G, SERPINC1, SERPINE1, SERPINF1, SGPL1, SH2B3, SHC1, SLC35F1, SMAD1, SMARCAL1, SOAT1, SOAT2,
SOD2, SPINK1, SREBF2, STAR, STAT6, SYNPO, TBC1D8B, TF, TFPI, TMEM63C, TNF, TNFRSF11B, TNFRSF13B, TNS2, TP53RK, TPRKB, TRPC3, TRPC5, TSLP, TTC21B, VCAM1, VIM, VLDLR, WDR4, WDR73,
XDH, XPO5, YRDC, ZNF592
